Organism: Rattus norvegicus
Source: Gene Ontology annotations
Aspect: biological process
Evidence codes: IBA biological aspect of ancestor; IEA electronic annotation; ISO sequence orthology

Genes annotated directly (6):
- Arsb (arylsulfatase B): involved in, IEA; ISO
- Hexb (hexosaminidase subunit beta): involved in, IEA; ISO
- Hyal4 (hyaluronidase 4): acts upstream of or within, ISO | involved in, IEA; ISO
- Hyal1 (hyaluronidase 1): involved in, ISO
- Gusb (glucuronidase, beta): involved in, IBA; ISO
- Galns (galactosamine (N-acetyl)-6-sulfatase): involved in, ISO

GO term: chondroitin sulfate proteoglycan catabolic process
The chemical reactions and pathways resulting in the breakdown of chondroitin sulfate proteoglycans, which consist of a core protein linked to a chondroitin sulfate glycosaminoglycan. The chondroitin sulfate chain is composed of the repeating disaccharide unit beta-(1,4)-D-glucuronic acid-beta-(1,3)-N-acetyl-D-galactosamine, the latter of which can be O-sulfated.
Identifier: GO:0030207
Synonyms: chondroitin sulfate breakdown; chondroitin sulfate catabolism; chondroitin sulfate degradation; chondroitin sulphate catabolic process; chondroitin sulphate catabolism
Parent terms: is a proteoglycan catabolic process; is a chondroitin sulfate proteoglycan metabolic process
